# smooth muscle cell migration

Organism: Bos taurus
Source: Gene Ontology annotations
Aspect: biological process
Evidence codes: IBA biological aspect of ancestor; IEA electronic annotation; ISS sequence or structural similarity

The orderly movement of a smooth muscle cell from one site to another, often during the development of a multicellular organism.

Genes annotated directly (3):
- AAMP (angio associated migratory cell protein): involved in, IEA; ISS; IBA
- DDR1 (discoidin domain receptor tyrosine kinase 1): involved in, IEA
- PLAT (plasminogen activator, tissue type): involved in, IBA

Further genes annotated to more specific terms (1):
- PDGFRB (platelet derived growth factor receptor beta)

Identifier: GO:0014909
Parent terms: is a muscle cell migration
Child terms with annotated genes: smooth muscle cell chemotaxis (1)
